# Hereditary Prostate Carcinoma

Organism: Homo sapiens
Source: DisGeNET, all sources
Class: Neoplastic Process

Score 0.1 to 0.3 (1):
RNASEL

Score below 0.1, mostly text-mined (44):
- HOXB13 (homeobox B13)
- MSR1 (macrophage scavenger receptor 1)
- ELAC2 (elaC ribonuclease Z 2)
- BRCA2 (BRCA2 DNA repair associated)
- HPCX (hereditary prostate cancer, X-linked)
- KLK3 (kallikrein related peptidase 3)
- PCAP (predisposing for prostate cancer)
- CBX4 (chromobox 4)
- BRCA1 (BRCA1 DNA repair associated)
- CDKN1B (cyclin dependent kinase inhibitor 1B)
- AMACR (alpha-methylacyl-CoA racemase)
- HPC3 (Prostate cancer, hereditary, 3)
- CDH1 (cadherin 1)
- KLF6 (KLF transcription factor 6)
- CYP1B1 (cytochrome P450 family 1 subfamily B member 1)
- KLK2 (kallikrein related peptidase 2)
- LGALS8 (galectin 8)
- MLH1 (mutL homolog 1)
- MSMB (microseminoprotein beta)
- NBN (nibrin)
- PKHD1 (PKHD1 ciliary IPT domain containing fibrocystin/polyductin)
- PLAG1 (PLAG1 zinc finger)
- PPP2R2A (protein phosphatase 2 regulatory subunit Balpha)
- PROS1 (protein S)
- PTEN (phosphatase and tensin homolog)
- RASA1 (RAS p21 protein activator 1)
- RASA2 (RAS p21 protein activator 2)
- SRD5A2 (steroid 5 alpha-reductase 2)
- TP53 (tumor protein p53)
- SPOP (speckle type BTB/POZ protein)
- PPM1D (protein phosphatase, Mg2+/Mn2+ dependent 1D)
- NPEPPS (aminopeptidase puromycin sensitive)
- LZTS1 (leucine zipper tumor suppressor 1)
- CHEK2 (checkpoint kinase 2)
- PSAT1 (phosphoserine aminotransferase 1)
- CT55 (cancer/testis antigen 55)
- PINX1 (PIN2 (TERF1) interacting telomerase inhibitor 1)
- PDSS2 (decaprenyl diphosphate synthase subunit 2)
- PALB2 (partner and localizer of BRCA2)
- BRIP1 (BRCA1 interacting DNA helicase 1)
- RGS8 (regulator of G protein signaling 8)
- ARL11 (ARF like GTPase 11)
- RGSL1 (regulator of G protein signaling like 1)
- MIR888 (microRNA 888)

UMLS: C4722328
